# HOXD4 (homeobox D4)

Organism: Homo sapiens
Source: ChEA3 tissue library, brain
Content: genes co-expressed with the factor in samples of this tissue

Co-expressed genes (300):
AC009336.19 HOXB3 SCOCP1 HOXD3 FOXE1 HOXC4 GOLGA8O CRABP2 GOLGA2P6 AK7 CTD-2014B16.1 RGMA HOXB4 KIF26A DNAH8 IGDCC3 TSHZ1 ACKR3 NOP53 RPL23AP42 P2RX3 SMARCC1 NKX1-1 SNAPC4 GREB1
YBX1 HOXD8 RPS24 DTX4 TCF7L1 ZNF503 ELFN1 MNX1 RPS13 TSPAN18 IRX1 PABPN1 IGF2BP1 RPL28 CTB-63M22.1 HES5 RP11-603B24.1 IRX3 RPL36A HOXB1 SLC6A18 MARCKSL1 AC016739.2 GAPDHP64 RANBP1
RPL19 RPL10A RPSA PCDH8 HNRNPM RP11-475C16.1 RPL11 MTA1 ZFP36L1 RPL36 LA16C-349E11.1 HERC2P7 FIGNL2 RPL12 SPSB4 ZRSR2 HIC2 RPL22 DPYSL4 TRIM71 RPS2 RPS16 GPBAR1 RPS5 RPL18
ILF3 FAU STAB1 POU3F2 RPL37A PHOX2B RPL13A AC226119.4 RBM48P1 SELENOH DPYSL5 RPL17 RPS10 CIAO2A RPL7A SMARCA4 SACK1A AC005262.4 ZNF90 NACA TCF3 AC090498.1 RPL18A PHB1P1 RACK1
IRX5 ONECUT2 HNRNPAB RXFP3 RP11-691N7.6 PLXNA2 GLB1L GYPC RP11-864N7.2 NMD3P2 LMNB1 HNRNPD FUS SRSF9 RP11-145O15.2 SOCS2 CENPV RPL6 RPS26 RBM8B RP11-570P14.1 RPL35 FBL RPL12P33 KXD1
RPL23 RPL26 MIDN MACROH2A2 WNT7A FAM241B CTD-2335O3.2 ADAMTS7 EIF3F ECI1 TOMM6 HTR3A BOC MIF UBE2V1P11 PABPC1 TUBB3 MYCN SOX3 RPS4XP1 RPS17 RP13-766D20.1 RPL32 KMT5C RPS25
C11orf98 MRPS30 LSM4 NSD2 RP1-199H16.6 PLA2G10 RPS27 RPS28 PTMS SOX13 GLUD1P3 CD24 IGF2BP2 AC000089.3 LSM7 LHX3 BTF3P10 RPL30 RP4-765C7.2 NPM1P2 CDC25A RPS29 CHD4 AGBL5 NES
MTCO1P18 RPL13 RHBDL3 CCDC137 SEMA3C RP11-452G18.2 ASB11 UGT1A9 AC010970.2 ABC13-47656900H15.1 VAV2 TMA7 SLIT3 SMARCD1 DEFA9P RPS18 TMEM132E RPS21 RPS15 KHDRBS1 EIF3K RPL39P31 RP3-417G15.1 CSNK1E RPS7P13
POU3F4 RPLP0P2 GPC2 LIMK2 RPL17-C18orf32 RBP1 MDK GRAMD4P8 ZNF710 RCOR2 CHAT RP11-254G11.1 IGKV2-29 RPLP2 POU2F1 ATP5F1AP2 AC006509.4 H1-10 RPL3P4 PGP NGFR EEF2 RPLP0 LIMD2 CHAF1A
COX5A NME2 RPL4 C15orf61 RNF44 VWCE TAF15 DDAH2 GFRA1 RNF19BPY ZNRF1 YBX1P6 UBA52 IRX2 TOE1 RPL8 RP11-93O14.1 BTG1 RPS20 CHCHD2 RPS23 USP41P PAX7 PBX2 HOXA4
SDK2 SNRPC AC006386.1 AC012005.1 SERBP1 RPL24 SERF2 GLRX5 RPS8 TFAM DZIP1L CCNB1IP1 RPS9 GAPDHP24 NDN MZT2A LRRC75A AMIGO3 HNRNPA1 PCGF2 RPL4P4 GAPDHP72 DEFB133 RCC2 COA6
HNRNPA1P57 ZNF593 LMNB2 TRAPPC6A NUCLEOLIN RP11-2C24.9 CMTM7 PHB2 RPL31 HNRNPA3 RP11-445O16.2 RABL6 DHX9 LGR4 RP11-170L3.2 RCN1 RP11-234P3.2 MYO1B ANP32B SNRPA LL0XNC01-73E8.1 ZNF428 AMH ISL2 MTCO3P22
